Organism: Homo sapiens
Source: Enrichr library BioPlanet 2019
Set type: genes taking part in a curated pathway
Resource: https://tripod.nih.gov/bioplanet/

Genes (39):
MEF2D MAPK8 CAMK2B JUN CALM2 EGFR RAF1 GRB2 ELK1 AGTR1 PLCG1 AGT MAP3K1 SOS1 MAP2K1 HRAS PRKCA ATF2 GNAQ CRKL SRC CALM3 MAP2K3 MAPK1 MAP2K2
BCAR1 FOS MAPK14 RAC1 PTK2B MEF2C CALM1 PRKCB MEF2A PAK1 SHC1 MAP2K4 MAPK3 BORCS8-MEF2B

Set: Angiotensin II-mediated activation of JNK pathway via Pyk2-dependent signaling
